peptide-methionine (R)-S-oxide reductase activity
Bos taurus, Gene Ontology annotations

Catalysis of the reaction: L-methionyl-[protein] + [thioredoxin]-disulfide + H2O = L-methionyl-(R)-S-oxide-[protein] + [thioredoxin]-dithiol.

Identifier: GO:0033743
Synonyms: protein-methionine-R-oxide reductase activity
Parent terms: is a oxidoreductase activity, acting on a sulfur group of donors, disulfide as acceptor; is a catalytic activity, acting on a protein
Aspect: molecular function
Evidence codes: IBA biological aspect of ancestor; IEA electronic annotation; ISS sequence or structural similarity

Genes annotated directly (3):
- MSRB2 (methionine sulfoxide reductase B2): enables, IEA; IBA
- MSRB3 (methionine sulfoxide reductase B3): enables, IEA
- MSRB1 (methionine sulfoxide reductase B1): enables, IEA; IBA; ISS
